Disease: osteogenesis imperfecta type 17
Species: Xenopus laevis
Database: Alliance of Genome Resources disease annotations
Description: An osteogenesis imperfecta that has material basis in mutation in the SPARC gene on chromosome 5q33.
Identifier: DOID:0110338
Synonyms: OI17; osteogenesis imperfecta type XVII; SPARC-related condition
Parent terms: is a autosomal recessive disease; is a osteogenesis imperfecta
Evidence codes: IEA electronic annotation

Associated genes (2):
- sparc.L (secreted protein, acidic, cysteine-rich (osteonectin) L homeolog): implicated via orthology, IEA based on SPARC (Hsa)
- sparc.S (secreted protein, acidic, cysteine-rich (osteonectin) S homeolog): implicated via orthology, IEA based on SPARC (Hsa)
